# ZNF143 (zinc finger protein 143)

Organism: Homo sapiens
Source: ChEA3, ReMap ChIP-seq library
Content: genes near the strongest ChIP-seq peaks of the factor, merged over experiments

Putative targets (1454):
CIRBP, MIDN, CIRBP-AS1, FTL, ATP5F1D, GYS1, RUVBL2, RASIP1, FAM174C, PIH1D1, GPR137, ALDH16A1, IZUMO1, DLG4, CBARP, FLT3LG, MIR324, ACADVL, MAMSTR, FIBP, IRF3, CCDC85B, BCL2L12, CTSW, BAX,
PLCB3, PPM1N, EFEMP2, FBXL19, FBXL19-AS1, NUCB1, PPP1R14B, DVL2, RTN2, TULP2, ERCC1, PPP1R15A, PHF23, PLEKHA4, VASP, HSD17B14, FUT1, PRMT1, JUNB, FGF21, SYT5, CFL1, SLC17A7, GABARAP, DDA1,
FOSB, MIR5684, PRDX2, ABHD8, FKBP2, ZNF213-AS1, LMTK3, FBXL16, METRN, ZNF213, RNASEH2A, BAD, NUCB1-AS1, RPL13A, DBP, ST6GALNAC6, MUS81, ORAI3, EFNA2, DPF1, U2AF1L4, PSENEN, LIN37, IGFLR1, ANTKMT,
WDR24, MRPL24, ISG20L2, METTL25B, FOSL1, CIC, ST6GALNAC4, RPL18, SPHK2, DNAAF3, SNORD32A, JMJD8, MIR6088, POLR1G, PPP1R13L, CA11, SNORD33, MIR5088, MT-TG, MT-ND3, MT-TR, SNORD34, MT-ND4L, MT-ND4, MT-CO3,
MRPL34, ELP5, MT-ATP6, SNORD35A, ERF, MT-ATP8, MT-TK, MT-TH, MT-TS2, MT-TL2, CTF1, MT-ND5, MT-CO2, MT-TD, MT-TS1, CATSPERG, BCAT2, MT-CO1, STUB1, MT-TY, MT-TC, MT-TN, MT-TA, MT-TW, CTDNEP1,
SACK1E, MT-ND2, MT-TM, MT-TQ, KCNK4, MT-TI, ZC3H10, ESYT1, KCNK6, RPL41, SETD1A, HEXIM1, MT-ND1, BCL7C, MT-TL1, YIF1B, SPINT2, UPK2, ATXN7L3, VEGFB, BCL9L, MT-ND6, AK1, PRCC, MT-TE,
MT-CYB, HAGHL, CCDC78, MIR762, TNNI3, KLF16, TMUB2, TMEM88, ASB16-AS1, DHDH, MIR3188, FASTK, MT-RNR2, JUND, TUSC2, MT-TV, KMT2B, CYB5D1, SERTAD1, RHBDL1, TMUB1, PTPRH, BBC3, MT-TT, MT-TP,
TMEM143, REXO1, SYNGR4, MT-RNR1, TLCD1, RNU5E-1, MT-TF, HSPB6, PROSER3, RNU5E-4P, PIP5KL1, GSK3A, NEK8, THAP11, WBP2, LINC01273, RASSF1-AS1, KCNK15, AGAP3, TBX6, KCNK15-AS1, CATSPERZ, HEXIM2, HYAL2, USHBP1,
TPGS1, RPS11, RNU5D-1, SNORD4B, ACTB, MIR4530, SNORD42A, CDK5, PLEKHG2, SSBP4, RASSF1, ZMYND10-AS1, MIR3190, NUTF2, ANKLE1, ODAD1, KDELR1, SNORD4A, CNN2, ESRRA, SLC4A2, NFIC, SCAF1, ZFP36, MIR6782,
MCOLN1, ZNF205, EMP3, ANO8, SPACA4, GTPBP3, KIFC2, SDF2L1, ZMYND10, APBA3, FOXH1, GIPC1, ZFTRAF1, PPP1R16A, GRIN2D, IQCN, CENPT, LRRC25, MIR4492, MRPL54, SNORD35B, ATF4, RNF224, DPM2, SNORD42B,
PNPLA6, CYSRT1, BRSK1, RHOT2, DNAJC4, CYB561D2, NPRL2, RNU6-2, CCDC9, NTMT1, RN7SL688P, DYNLT4, SLC34A3, TMEM259, CRABP2, BTBD19, ARHGAP45, BCKDK, TNNT1, AURKAIP1, ABCA7, KHK, C19orf67, KDM6B, RPL23A,
MAF1, PLCD3, FLYWCH2, TCEA2, YPEL3, PLK3, MIR1199, HCFC1R1, C19orf73, PPFIA3, ZNF358, SOX18, THOC6, RNF208, CADM4, RNY3, SAMD1, CYTH2, HSPBP1, PRX, PPP4C, PDE4A, MISP3, MIEF1, CEBPB,
SERTAD3, ACBD4, MGRN1, RNY4, BEST2, TRIM47, KIF2C, NOS3, SEMA6B, UBALD1, RAB34, CDC37, PEDS1, MIR4672, PEDS1-UBE2V1, IER5L, LIN7B, RRAS, CLDN6, ZBTB7B, CYC1, PRKCG, VKORC1, RNU5F-1, REEP6,
PCSK4, CCDC116, RAC3, PA2G4, CEBPB-AS1, TUBB4B, WDR97, POLR2E, RNU6-317P, TNFRSF12A, MIR1181, SHARPIN, ADM5, PPP1R12C, MIR3189, LRRC45, CENPX, MIR6813, MIR301B, IFRD2, YDJC, HSP90AB1, CCN5, HYAL1, ZBTB32,
EMILIN1, IRF2BP1, MIR130B, MIR7975, ZNF837, ALDOA, RPS5, NAA80, RPLP2, HYAL3, MIR4754, PIDD1, CREB3L4, RNY1, EFNA3, UCKL1, MIR6737, LENEP, MZF1, DCXR, SLC39A1, TRAF4, SNORA52, GHET1, UNC13D,
TRIP10, SEMA3B-AS1, PRR19, SEMA3B, KRTCAP2, GPR108, TRIM46, USP5, CDCA3, MALAT1, MIR150, MIR3960, CDK9, ABHD17A, MIR6798, ASIC3, BABAM1, KMT2D, PTOV1, CLDN9, KAT8, PPP1R9B, ID1, TRIR, CRTC2,
NANOS3, PTGER1, MIR6791, LAMTOR2, CCNL2, MXRA8, DPH2, RGS19, ZNF512B, PTOV1-AS1, FBXL15, MAST1, TMEM115, C19orf33, PPP1R14A, CIMIP2A, ZNF628, SH2D3C, NELFB, OPRL1, TRMT112, PRDX5, GET3, MED25, PAFAH1B3,
MIR6800, RNU6-384P, PSD, UBQLN4, MIR6872, MZF1-AS1, UBE2M, TEDC1, ZNF580, GPT, MIR23A, FUZ, STPG3-AS1, TRPT1, ZNF581, EEF2K, RNU5E-6P, MIR27A, ALOXE3, GPAA1, EIF5A, RTBDN, SIRT6, MIR24-2, MRPL53,
CLDN7, CRIP1, STPG3, PNPLA2, TP53, UCKL1-AS1, EFNA4, MIR5188, MIR3193, NUDT22, RPS21, ANKRD24, RPS19BP1, CHMP2A, GPR84, ZBTB7A, TOR4A, BRMS1, TTC31, ZMYND8, FLAD1, CCDC142, C19orf25, GPS2, PTMA,
MIR4749, RAB25, UBC, LMNA, CCDC106, ATP6V0B, LINC01270, CDK4, MARCHF9, MOGS, CPT1C, ZNF428, SCRT1, PER1, BICDL2, MEX3A, WRAP53, MIR6847, B4GAT1, HES7, MEIS3, TNPO2, LSMEM2, SULT2B1, ASB16,
SLC33A2, JTB, ARID5A, ZNF784, MIR4647, NOXO1, GFER, RNF225, ATG9B, GIT1, MADCAM1, EXOSC4, HM13-AS1, RN7SL657P, SHKBP1, OST4, ISOC2, KCNN4, PRSS53, TJP3, TFAP4, VAMP2, QTRT1, TBL3, RHEBL1,
C9orf50, FPGS, DVL1, PUSL1, GPX4, ABCB8, MIR5787, WDR90, SGCA, MRPL20, KIAA2013, RAB3A, PTOV1-AS2, THTPA, ZFHX2, RAX2, STOML2, NAT14, SRRT, MRGBP, ACAP3, MIR6807, LTBP4, PALM3, NRARP,
NDOR1, PIGO, TMEM203, RNF151, RIN1, TECR, GNAI2, SNORA78, SNHG9, RPS2, MIR6875, SLC25A22, CIAO3, MIR4258, ZNF530, TRIP6, YBX2, TAF6, GRIN3B, RAB1B, TONSL, NR1D1, LINC00963, MIR6883, CNPY4,
ZNF416, SMUG1, SNORA64, LSM4, DAZAP1, IER2, MIR6808, SNORA10, STX10, TPRN, RNU4-1, CKS1B, LINC01775, EXOSC2, SYNGR3, OGFR, DPM3, SLC35B2, ANKRD13B, LINC02560, PANO1, ZIK1, NES, RNU6-927P, OGFR-AS1,
SHC1, GRN, MBLAC1, KAZALD1, RN7SL368P, TPI1, LKAAEAR1, ZNRD2-DT, ZNRD2, GADD45B, UBTF, FAM89B, NDUFB10, SLC2A4, WBP1, SSC5D, MIR6727, SMIM5, MIR6726, SAMD10, NPW, RNU4-2, MIR3616, ZNF598, DFFA,
SLC52A2, ZNF584, CRACR2B, PDE4C, TLCD3B, GNB3, BEST4, RN7SL219P, PEX14, SCAMP4, NUDT8, MIR1244-1, PROCA1, GAMT, GPATCH4, SWSAP1, ADAT3, CATSPERQ, GALK1, SLC50A1, SLC25A10, ISYNA1, MYPOP, SPACDR, MED29,
MRPL12, SAMD14, PAF1, SNORD118, CDC34, BCL3, LTBP3, CCND1, MATCAP1, ARMC5, EHBP1L1, PIP5K1C, DDIT4, SIRT4, GDF15, HDGF, MIR152, NPDC1, DAND5, RNA5SP473, DNAJB2, ZNF497, CCDC88B, DGAT1, DDIT4-AS1,
PRPF6, CUEDC2, PTPRS, TRIM28, PRSS22, TMEM107, RPL3L, TM7SF2, MIR181C, SOX12, B4GALT2, ASIC4, MPV17L2, CNIH2, MIR181D, MAZ, NHERF2, C3, SLC25A39, LMNB2, COPZ2, ZNF48, RGS14, FCGRT, RN7SL525P,
TUBA4A, EXOC3L1, INO80B-WBP1, PRRT2, INO80B, RPL38, TAS1R3, CEND1, TRMT61A, ZNF500, LBX2-AS1, IPO13, DNAJB12, KCNH2, NOC2L, RPS16, SEPTIN1, ZSCAN10, RHOF, LBX2, SUPT5H, FBXL6, GFY, KLHL17, TOB2,
MIR7155, TMEM145, PLEC, CABLES2, SLC34A1, ADAMTSL5, E2F4, LINC01089, LMAN2, HRC, ZNF865, CRIP2, YIF1A, DNM2, FLYWCH1, DVL3, CYP27B1, MIR4738, SETD1B, PDZD7, SFXN3, EFNA1, UNK, PPP1R35, ZNF629,
ZNF843, PTH2, PRKACA, GADD45GIP1, TRIM41, MIR638, PYGM, MIR4638, ADAM15, ZNF446, TRIM7, HAPLN2, PAGR1, ENTPD2, MUC1, ARAP1, CDC25B, STARD10, CENPB, MIR6787, FBRS, SLC16A3, INAFM1, GMPPA, AGAP2,
KCNJ14, RAB4B, RAB4B-EGLN2, RNU5B-1, ZNF385A, SYNGR2, CARM1, PPIL2, NDUFV1, COL9A3, MIR4732, MIR144, MIR451A, MAP3K6, PCGF1, ASGR1, NDUFV1-DT, SH2D3A, RNU7-1, PARP16, FUT7, UFSP1, LAMA5, MIR92B, ERLN,
TRIM65, TMEM151A, MIR4519, GPS1, FCN3, H3-3B, NFKB2, PLOD1, MYADM, MIR762HG, LINC01962, FIZ1, LRRC23, EPOR, SF1, C12orf57, CPTP, INTS11, EEF1AKMT3, C19orf81, NAXE, CD164L2, NEURL4, IL40, PLEKHN1,
CD151, GRWD1, KLC2, TMEM150B, ARHGAP33, PTPN6, SPEF1, FAM222B, ZNF324, CKB, PRR14, ERAL1, ZNHIT2, TTC9B, RFNG, TRPM4, RNU5A-1, LINC01271, C11orf68, GPR4, OPA3, DCST1-AS1, GDPD3, NOL3, ZNF473,
CDC42BPG, VRK3, DRAP1, ZNF524, QPRT, AP1G2, MYL11, MMP25, GREP1, MAP3K10, MIR153-1, MAP4K2, ZNF771, ZNF224, ACTMAP, SLC12A9-AS1, MIR1909, MCRIP2, SLC8A2, METTL1, TMEM129, MIA, MIA-RAB4B, MSL1, LINC01977,
DHH, TACC3, ZBTB45, RAD23A, MEN1, TONSL-AS1, DYNC1H1, ATG101, MIR4692, LRG1, TBC1D17, ATOSB, METTL26, CACNG7, GPR3, TMEM141, TBC1D10B, FEM1A, ELMO3, ATP8B3, MVP, PDLIM2, AGBL5-IT1, SNRPA, MIR661,
TLX2, MIF4GD, SCRN2, SLC29A2, LZTS2, TOR2A, VGF, PSMD8, ABCA2, TMEM109, RNU6-1337P, MIR4505, TBX10, PLPPR2, RNU6-902P, LTO1, WDR18, CSK, MIR4314, ZNF789, TK1, MRPL28, AFMID, SNORD38A, HM13,
RN7SL850P, SLC29A1, MIR146B, ATP5MF, MIR4513, ATP5MF-PTCD1, ALOX12B, SNORD46, PTCD1, SNORD55, LINC01730, ADCK5, KISS1R, RECQL4, UPK1A-AS1, PNKP, MIR639, LRRC14, RPS8, AKT1S1, MIR647, DNAJB1, CD248, NPHS1, ABL1,
CBX4, NRSN2, ARID3A, SHMT2, MIR4653, AP2M1, MMP9, TSPAN31, SCNN1D, MIR6515, NFKBIE, LCN15, NRSN2-AS1, APLP1, MDK, LRRC46, TMC6, LRFN1, MRPL10, CALR, RN7SL513P, ZCWPW1, EFNB3, BLVRB, SNX17,
EIF2B4, MIR6893, MIR4688, MIR8085, SNORD41, DENND4B, MEPCE, PERM1, RAB13, NR4A1, MIR612, TMEM86B, MIR6794, LINC02908, CC2D1A, RARG, EML2-AS1, SCARNA2, ZNF284, BRME1, ARL2-SNX15, ARFGAP2, ARL2, MYL6B, NDUFS8,
ITGB7, CAPNS1, MIR328, RBM42, PIEZO1, ENG, RALGDS, R3HDM4, SPTBN4, LINC02288, MIR330, RASGRP2, SREBF1, TMC8, MIR6745, TYK2, PRPF19, FEM1B, EML2, RARA-AS1, MIR6879, BORCS6, SSNA1, MIR1914, CATSPERH,
NR2F6, VPS51, JUP, ANAPC2, U2AF2, PLAUR, TEX19, SAP25, FANCG, DCST2, EXOC3L4, DCST1, ZSCAN22, HIPK4, IFI30, RARA, AP1S1, ZNF134, DQX1, DOC2A, FIMP1, C8orf58, P3H4, PELATON, FGF11,
ARHGEF1, HIRIP3, FKBP10, WNT1, TMEM198, RNU6-1088P, MIR7113, ZNF225, MILIP, A1BG, MAFG, RN7SL663P, CHRNB1, BIRC5, CHPF, LINC02913, ZNF646, RPL8, NPAS4, ZNF668, P3H3, ZCCHC3, RN7SL693P, NACC1, DBN1,
PGAP6, PEX11G, MIR6850, MIR6786, CANT1, COXFA4L2, ETV2, MIR4691, LINC01503, IL27RA, CDC42EP1, VAV1, CHRM4, TMEM102, PKMYT1, EPHA2, HSD3B7, NEDD8, CCDC183, GMPR2, NEDD8-MDP1, TRMT1, PLIN5, INO80E, SLC25A19,
PGPEP1, MIR6804, LINC00336, SLC12A5, LRCH4, A1BG-AS1, GIPR, CLEC16A, RN7SL836P, SLC12A5-AS1, PYGO2, FBXO24, UBE2V1, MGAT3-AS1, AP5S1, RNU6-940P, FOXA3, MRPL49, ZNF394, ACHE, HGH1, HSF4, ZNF550, MIR6799, COX6B1,
TRIB3, MKNK2, ZNF513, FBXL18, PPP6R1, ACY1, ABHD14B, CD63, PACSIN3, MICOS13, LINC01786, FAU, SNRNP70, SNX15, CCNP, GTF3C2, CD37, SYMPK, HSD11B1L, NHERF1, HTRA2, RPL7A, STMN3, MIR3615, MED22,
PLEKHH3, TTYH2, MDP1, RTEL1, MYMX, RN7SL619P, VPS18, CTDSP1, CCDC57, FARSA, CD52, TSC22D4, RNF223, ZNF324B, HAUS5, UBXN11, CCDC24, MAD2L1BP, ACTG1, TMEM147, ACAP1, PRSS8, MVB12A, BISPR, ANKRD9,
BST2, RNF207, AUP1, HES4, ZSWIM8, TMEM147-AS1, MRPL38, NANOS2, KRT8, ZNF517, PAK4, NFE2L1, TMEM167B, MIR642A, LAMTOR4, GPR142, GTPBP2, FIBCD1, FBXW9, UBE2J2, SNORD24, RTEL1-TNFRSF6B, LINC01836, ISG15, ZKSCAN5,
KRT18, ZFPL1, DEXI, CDCA5, SIRT7, CYB561D1, SNHG1, RN7SL402P, CPNE7, ACTN4, GGA3, FUT2, UPK1A, SNORD25, SLC3A2, FBXO6, KMT5C, SNORD26, SNORD27, WNT10B, MCM7, SNORD36B, CHCHD1, RNU6-1238P, SNORD28,
CD79A, MIR6848, MIR6806, ATP5MC1, MIR6513, USP39, RNA5SP448, CLCF1, ICAM5, SNORD30, SNORD36A, AP4M1, EEF1AKMT4-ECE2, ZNF34, RLN3, MIR4761, KIRREL2, SNORD22, MRPS7, CHMP4A, ALG3, CALML6, ICAM1, TMEM150A, CBX8,
GATD1, RNU7-160P, SNORD36C, SLC38A3, CXXC5-AS1, ALYREF, NRL, ABHD14A-ACY1, TCIRG1, DCAF11, GAPDHS, SRRM5, FEN1, SH3GLB2, MIR611, ZNF576, SHISA7, TMEM258, SNORD68, ICAM4, LYPD5, TMED9, FADS2, OLFML2A, TSNAXIP1,
ANAPC11, RNF187, MACROD1, ZNF283, IRGQ, PCBP4, TMEM52, NPB, POLR2L, BCAN, JADE2, SBSN, SPRED3, GGN, TGFB1I1, RANBP10, RPL13, LINC02870, MIR589, GATAD2A, PCYT2, GBGT1, ZNF227, RNF181, TSKS,
TBC1D10C, RNU6-841P, SP6, ARMC7, SLC2A10, TSPAN4, KEAP1, ENPP7, RN7SL636P, LHB, CRB2, PNKD, SYT3, SLBP, PDLIM7, TMEM205, TMBIM1, CDH24, AAMP, DNM1, WFIKKN1, LINC01348, AP2A1, RPL22, ZNF526,
PFN3, TMEM132A, RAB3D, CXXC5, WDR74, RNU2-2, TUT1, ZNF689, BAK1, DEDD2, SCN1B, EDC4, PSD2-AS1, KIF11, MIR26B, GPRC5C, OVCA2, ERVK3-1, MIR145, ZNF335, PTRH1, SSR2, RPL29, SLC61A1, RPL27,
KCNK7, JMJD6, METTL23, LRFN4, GZMM, FARSA-AS1, HSPB1, HPN, LCN8, FAM171A2, MRPL55, PCOLCE, TMEM151B, RABAC1, ZNF234, BTBD17, ZNF747, ZNF768, POLR2I, OAZ1, AP2S1, PRRG2, MAP7D1, C20orf204, ALDH3B1,
TMEM184A, PRSS27, CIZ1, YTHDF1, JSRP1, C20orf96, TRAPPC3, PPRC1, RNU6-416P, CCDC194, SRSF2, SAPCD2, TRAF7, MIR636, VPS28, ATN1, SLC27A5, MIR132, CCAR2, RDH5, MIR212, RN7SL395P, MFSD11, POLD4, SNHG19,
CAPN10-DT, FSCN2, CAPN10, MIR4309, MIR143, EGLN2, SIPA1L3, PDK2, PYCR1, SNORD60, PCOLCE-AS1, SRRM2, CCDC9B, RNU1-108P, CAMK2N2, BHLHE40-AS1, ANKMY1, VAMP5, RNU6-9, TRADD, SRRM2-AS1, C19orf53, GRK6, STARD3, NICN1,
LSM10, RNU1-84P, MSRB1, GARIN5A, FAM222A, TBX2, AGBL5-AS1, MED16, CDKN2D, RUNDC3A-AS1, EMC10, WDR87, CNTNAP1, NFKBID, ZMYND19, MIR200CHG, HCST, CDT1, DMKN, SCYL1, NOTUM, TMEM210, LRRC26, RRP12, FKBP5,
PGAM1, TSLIG3C, TBCB, BHLHE40
